Organism: Saccharomyces cerevisiae S288C
Source: Saccharomyces Genome Database phenotype annotations

Genes whose perturbation gives this phenotype (2):
- PUT1 (proline dehydrogenase): reduction of function, classical genetics, unable to grow on plates containing proline as sole nitrogen source, but able to grow on glutamate-c PMID:387737; null, classical genetics, unable to grow on plates containing proline as the sole nitrogen source, but able to grow on glutama PMID:10689174; null, classical genetics PMID:20450881
- PUT2 (1-pyrroline-5-carboxylate dehydrogenase): reduction of function, classical genetics, unable to grow on plates containing proline as sole nitrogen source, but able to grow on glutamate-c PMID:387737; null, classical genetics, minimal medium supplemented with 8.7 mM Proline PMID:11532180

Phenotype: utilization of nitrogen source: absent (proline)
Parent terms: is a utilization of nitrogen source: absent
